Gene list: Acanthosis nigricans
Species: Homo sapiens
Database: Enrichr library Rare Diseases AutoRIF ARCHS4 Predictions
Set type: genes associated with a disease
Resource: https://amp.pharm.mssm.edu/geneshot/

Genes (200):
RPS6KA4, CERS2, LRRC59, PNPLA6, CLUH, ERF, RAD23B, MYH9, TRAF7, TPCN1, HDLBP, KHNYN, TMBIM1, KIF1C, MYO1C, APH1A, SNX33, AP3D1, RAB5C, AGPAT3, NOMO1, PTPN23, CAPN1, DLST, TPD52L2,
TRIP10, ANO6, SEC61A1, SBF1, ADIPOR2, CLCN7, PPP6R1, CENPB, TMEM214, TRIM25, NPLOC4, ERGIC1, RXRA, PRKACA, EIF4G1, CARM1, EPAS1, ATXN2L, PACSIN2, BCAR1, MGAT4B, CMTR1, POR, DNM2, LAMP1,
NIBAN2, GNB2, ZNF865, BLTP2, NELFB, TNIP1, LMNA, TLN1, PTPA, SH3BP5L, PRKCSH, ARFGAP1, PCNX3, USP19, IGF2R, GCN1, UBE2Z, ESRRA, ATRN, SQSTM1, COL18A1, USF2, TAOK2, GAA, INPPL1,
PPP1R12C, SLC4A2, TBC1D2B, ZSWIM8, SKI, CRTAP, ACTN4, PRRC2A, ANKRD52, SLC12A4, WDR1, DNAJC5, ABL1, SLC27A4, ITGB5, OGFR, TBC1D9B, TNS3, AKT1S1, ACTN1, NUCB1, ANXA11, SLC39A14, CHPF2, SMG5,
DVL1, PLXNB2, IL13RA1, INF2, PLEKHM2, CDC42BPB, CIC, ARHGEF11, ATXN7L3, LRP1, BOK, NDST1, MINK1, GAK, FAM120A, NAGLU, TMEM127, CD151, SNX9, BCL9L, AKT1, BAG6, NECTIN2, MGAT1, PXDC1,
FLII, SEC16A, MAPKAPK2, WDR81, MAFK, SURF4, TM9SF4, ZC3H7B, SLC39A7, ILRUN, KDM5C, ANAPC2, CD81, CAPNS1, CLPTM1, TMEM259, MOGS, SBNO2, ABCD1, GANAB, OGDH, LRP10, ALDH4A1, CTDSP1, LRP5,
TMEM63B, TGFBR2, PC, STRN4, SPSB1, NFE2L1, CNOT12, H6PD, PNPLA2, ABCC1, GRN, PLCB3, NOP9, SEPTIN9, ACADVL, LAMB2, ACIN1, TJP2, RUSF1, PHRF1, TFE3, SUPT6H, PIEZO1, FOSL2, KIAA2013,
GPR107, NOMO2, RAB35, SDF4, REXO1, NACC1, TGOLN2, GRINA, CHMP4B, SCAF1, INTS1, SZRD1, GNS, U2AF2, ISY1-RAB43, P4HB, UPF1, FURIN, NCOR2, RRBP1, PPARD, ZDHHC5, LASP1, FLNA, SLC38A10
